Gene set: bst1
Species: Homo sapiens
Database: Harmonizome dataset GeneRIF Biological Term Annotations
Description: bone marrow stromal cell antigen 1. Bone marrow stromal cell antigen-1 is a stromal cell line-derived glycosylphosphatidylinositol-anchored molecule that facilitates pre-B-cell growth. The deduced amino acid sequence exhibits 33% similarity with CD38. BST1 expression is enhanced in bone marrow stromal cell lines derived from patients with rheumatoid arthritis. The polyclonal B-cell abnormalities in rheumatoid arthritis may be, at least in part, attributed to BST1 overexpression in the stromal cell population. [provided by RefSeq, Jul 2008] (NCBI Entrez Gene Database, 683)
Set type: biological term
Association: gene-biological term associations from literature-supported statements describing functions of genes
Measurement: association by literature curation

Genes (5):
- SNCA (synuclein alpha)
- FBXO7 (F-box protein 7)
- ATP13A2 (ATPase cation transporting 13A2)
- BST1 (bone marrow stromal cell antigen 1)
- CD38 (CD38 molecule)
